layer 3 of RSC
Mus musculus, Enrichr library Allen Brain Atlas

Set type: genes expressed above or below the brain average in a brain structure
Resource: http://www.brain-map.org/

Up-regulated or higher (301):
6430548M08Rik, Abcb6, Abtb1, Acot12, ACSM2A, Adam12, Adam17, Adamts16, Adamts9, Adcy8, Agpat2, AKR1C3, Aldh1b1, Ankrd17, Ankrd29, Arhgap25, Arhgap5, Arnt, Arx, Atf7, Atoh8, Atp1a1, Atp7a, Atp8b2, B3galt1,
B3galt2, Bax, Bdh2, Bhlha9, Blnk, Bmp3, Bpifa2, Btnl2, C10ORF35, C21ORF59, Capn10, Casp4, Casz1, Ccdc27, Ccin, Ccl4, Ccn1, Ccn2, Ccnyl1, Cd109, Cd1d1, Cd300lf, Cd34, Cd6, Cd79b,
Cdc25c, Cdh20, Cercam, Chd2, Chl1, Chmp2b, Chrm4, Cldn9, Clec12a, Cntn3, Col23a1, Col5a1, Cox4i2, Cplx3, Creb5, Cryzl1, Csf1r, Cst6, Cyp17a1, Ahrr, CYP4F22, Dab1, Dennd1c, Dkk3, Dll4,
Dlx3, Dnajb13, Dnajb8, Dok5, Dpep2, Dsc3, E2f1, E2f8, Efcab7, Efhd2, Elf1, Enpp6, Ern1, Esco2, Esyt3, Erf, Etv6, Evi2b, Exoc3l, Eya4, Fbxl16, Fcer2a, FCGR1A, Fdx1, Fgf1,
Fgf13, Fiz1, Flt3l, Fn1, Foxd1, Fzd7, Gale, Gas1, Gdf7, Gng12, Gnpnat1, Golt1b, Gosr1, Gpank1, Gpr132, Gpr161, Gps2, Grk3, Gxylt2, Gzf1, H2ac4, H2bc4, Hdhd5, Hecw1, Helb,
Hic1, HIST2H2BF, Hoxc10, Hp1bp3, Hrh1, Hrh4, Hsd17b6, Icmt, Id2, Ier5, Ift54, Igdcc3, Igsf21, Irf5, ISY1-RAB43, Itgb7, Itih5, Kcne4, Khdrbs2, Khdrbs3, Kif23, Knl1, Krtcap3, Lhx4, Loxl2,
Loxl4, Lrrc19, Lrrc25, Lrriq1, Lrtm1, Lyg1, Macc1, Marchf3, Mdp1, Med1, Melk, Hgf, Mfsd2b, Mmp16, Mmp17, Mphosph6, Mrpl1, Myl2, Ncaph2, Net1, Neurod6, Nfix, Noazfp, Nr2f1, Nr3c2,
Nr4a1, Nrk, Nt5c1b, Nudt16l1, Nudt4, Olfm1, OR11L1, Or2t1, Or5ar1, Or6a2, Or6f1, Osbpl10, P2ry6, Pacs1, Papola, Pcdha11, Pcdha12, Pcdha3, Pcdha9, Pdcd1lg2, Pde1a, Pdlim1, Per1, Picalm, Pigp,
Pik3r1, Pitx3, Pknox2, Pla2g3, Plekhm1, Ccn3, Pnrc2, Poc1a, Polr2c, Polr3c, Pop4, Pou2f2, Pou5f2, Ppid, Ppwd1, Prkag2, Prkce, Prkcz, Psd3, Ptbp1, Pth1r, Pxk, Rai14, Rbbp9, Rbl1,
Rbm14, Rell1, Rhbdl3, Rhbg, Rhcg, Rnaseh2c, Rnf43, Rp9, Rpgrip1, Rsf1, Rxfp1, Rxrg, Satb1, Satb2, Scaf11, Sdk2, Spic, Sh3bp5l, Sirpa, Slamf6, Slc15a1, Slc16a12, Slc17a3, Slc24a5, Slc35a1,
Slc4a10, Slc60a1, Smoc1, Snai1, Snrnp40, Spib, Spint1, Stc2, Stx1a, Svep1, Sytl2, Taar9, Tcf4, Terf2ip, Tex264, Thbs4, Thra, Tle3, Tle4, Tmem221, Tmem236, Tmem38a, Tmod4, Tnfrsf19, Tnni3k,
Top2b, Tox, Trafd1, Traip, Trhde, Triap1, Trim59, Trio, Trmt9b, Trpc4, Tslp, Tut7, Ube2i, Ube2w, Ubxn2b, Ulk3, Vopp1, Vps37b, Wbp2, Wnt11, Xrcc3, Ypel3, Zbtb45, Zc3h14, Zfp641,
Zkscan2

Down-regulated or lower (300):
Abcc2, Acadsb, Acoxl, Acrv1, Actr5, Adamts18, Ak8, Aknad1, Alkbh1, Ankfn1, Apeh, Apoc2, Atox1, Atp11c, B4galnt2, Bank1, Bcl6b, Bmpr1b, Bmx, Bphl, Bpnt2, C10ORF62, C11ORF53, C12ORF45, C14ORF169,
C16ORF13, C16ORF54, C16ORF72, C20ORF196, C2ORF49, Cdc50b, Cdca4, Cdh17, Cdr2, Cep120, Cep164, Cep290, Chaf1a, Chek2, Chst3, Chst7, Cib1, Cidec, Cimap1d, Cklf, Clcn1, Clrn3, Cnr2, Col15a1, Col6a6,
Col9a2, Comtd1, Copb2, Coq7, Cox10, Cryba4, Cst8, Cxcl3, CYP2C18, Dach2, Dcaf10, Dclre1b, Ddx51, Ddx52, Ddx60, Dennd1b, Dhrs13, Dmrt3, Dnajb4, Drc11, Drd5, Dtd1, Dydc2, Eif2b3, Eif4enif1,
Emg1, Emilin3, Enpp3, ERVFRD-1, Etfdh, Fabp3, Fah, Farsa, Fastkd2, Fbxl4, Fcamr, Fcna, Fermt3, Fgf3, Fggy, Fig4, Fkbp3, Fmnl3, Fmo5, Foxd4, Foxn2, Fpgs, Garin2, Gdf3, Gdpd4,
Gkap1, Glo1, Glt6d1, Gng7, Gpc5, Gpr107, Gpr143, Gpr22, Gpx2, Grem2, Gstcd, Gstm2, Gucy2d, H13, Hacd4, Has1, Hck, Hexim2, Hmga1, Hsd17b13, Igbp1, Insl5, Iqcf1, Iscu, Itgb1,
Izumo1r, Jkamp, Kctd10, Klhl9, Krtcap2, Kti12, Lancl3, Lgr5, Limk1, Lin54, Liph, Lmcd1, LOC101929469, Lrrc27, Lrrc3b, Lrrc43, Lrrc61, Lrrc8c, Megf11, Meox2, Mepce, Metap1, Mip, Mmp15, Mmp7,
Mpnd, Mrgpre, Mrpl19, Mrps2, Ms4a7, Msh5, Mxd3, Nanos3, Nap1l4, Nbas, Notch4, Nsrp1, Nsun4, Ntn3, Nucb1, Oc90, Odf2l, Olig3, Or11h6, OR13C8, OR7C1, Ostc, Oxsr1, Pak2, Pals1,
Pappa2, Paqr5, Patl2, Pax2, Pcdhb14, Pcsk4, Pdcd6, Pdcl3, Pde3a, Pde6h, Pdk4, Pgrmc2, Pik3ap1, Pik3r4, Pikfyve, Pkd2l2, Plekhm3, Plg, Poldip3, Polr2b, Ppfia1, Ppl, Prpsap2, Psmg2, Ptbp2,
Ptpn22, Pum1, Qtgal, Rab44, Rad17, Rad50, Rala, Rasa4, Rasip1, Rhbdf2, Ric8b, Riok1, Rpl7l1, Rpp21, Rpp30, Rtl3, Sack1e, Samd4, Scpep1, Sfrp2, She, Shmt2, Slc16a3, Slc24a4, Slc25a25,
Slc38a1, Slc38a10, Slc5a12, Slc5a8, Slc7a13, Snapc2, Snrnp48, Snupn, Snx9, Sox15, Spag4, Spats2, Spo11, Spr, Srd5a3, St18, SULT1C3, Supv3l1, Tapbp, TAS2R16, Tbc1d10c, Tbc1d22a, Tbx2, Tbx20, Tcea3,
Tcf15, Tead4, Tfe3, Tfpi, Tgds, Tgfbr2, Tgif2, Timcc, Timm23, Timp3, Tkt, Tll2, Tmem143, Tmem169, Tmem181a, Tmem186, Tmem53, Tmem67, Tmem79, Tmem87b, Tmf1, TNFRSF10A, Trip11, Trmt11, Trp53i13,
Trpm3, Ttc21a, Tyw3, Ube2t, Ubxn2a, Unc5cl, Upk3b, Vamp5, Vars1, Vasp, Veph1, Vps50, Wdr35, Wdr55, Zfhx3, Zfp202, Zfp354b, Zfp462, Zfp521, Zfp608, Zfp879, ZNF454, ZNF627, Zng1, Zp3
